CTC-512J12.4
Homo sapiens, miEAA, NPInter mature

microRNAs (10):
- hsa-miR-103a-2-5p
- hsa-miR-15b-5p
- hsa-miR-16-1-3p
- hsa-miR-195-3p
- hsa-miR-326
- hsa-miR-330-3p
- hsa-miR-384
- hsa-miR-424-5p
- hsa-miR-497-3p
- hsa-miR-503-3p
